histone H3K9 acetyltransferase activity (GO:0043992)
Rattus norvegicus, miEAA, GO Annotations indirect mature

microRNAs (1):
- rno-miR-25-3p
